ZNF492 (Homo sapiens): relations recorded in curated interaction databases

ZNF492 interacts with EFHD1 (BioGRID) [PMID 33961781]; FBLN5 (BioGRID) [PMID 33961781]; HPR (BioGRID) [PMID 33961781]; NOMO1 (IntAct/BioGRID) [PMID 30021884]; PPM1H (BioGRID) [PMID 33961781]; PURG (BioGRID) [PMID 33961781]; RPL27A (BioGRID) [PMID 33961781]; SPATA33 (BioGRID) [PMID 33961781]; TRIM28 (BioGRID) [PMID 33961781]; ZNF675 (BioGRID) [PMID 33961781]; ZNF726 (BioGRID) [PMID 33961781].